negative regulation of relaxation of cardiac muscle
Rattus norvegicus, Gene Ontology annotations

Any process that stops, prevents or reduces the frequency, rate or extent of relaxation of cardiac muscle.

Identifier: GO:1901898
Synonyms: down regulation of relaxation of cardiac muscle; down-regulation of relaxation of cardiac muscle; downregulation of relaxation of cardiac muscle
Parent terms: is a negative regulation of relaxation of muscle; is a regulation of relaxation of cardiac muscle
Regulates: negatively regulates relaxation of cardiac muscle
Aspect: biological process
Evidence codes: ISO sequence orthology

Genes annotated directly (2):
- Pde4d (phosphodiesterase 4D): involved in, ISO
- Pde4b (phosphodiesterase 4B): involved in, ISO
